Relations of Homo sapiens PURA in MSigDB transcription factor motif sets, through Pathway Commons

PURA has its expression controlled by AR; ARNT; CDC5L; CEBPA; CEBPG; CRX; DBP; ETS2; FOXA1; FOXC1; FOXD1; FOXF2; FOXJ1; FOXJ2; FOXO1; FOXO3; FOXO4; FOXQ1; GATA4; GCM1; GFI1; GTF3A; HAND1; HNF1A; HNF4A.
PURA has its expression controlled by HSF1; IRF1; IRF8; LEF1; LHX3; MAZ; MEF2A; MEIS1; MTF1; MYB; MYOD1; NFIL3; NHLH1; NKX2-1; NR1H4; PAX2; PAX3; PAX4; PAX8; PDX1; PITX2; POU1F1; POU2F1; POU3F1; POU3F2.
PURA has its expression controlled by PPARA; PRRX2; PTF1A; REPIN1; RFX1; RREB1; SMAD3; SMAD4; SOX5; SP1; SP3; SREBF1; SRY; STAT1; STAT2; STAT5A; TCF3; TEF; VSX1; XBP1; ZEB1; ZIC2; ZIC3; ZNF384.